GO term: cotranslational protein targeting to membrane
Species: Homo sapiens
Database: Gene Ontology annotations
Description: The targeting of proteins to a membrane that occurs during translation. The transport of most secretory proteins, particularly those with more than 100 amino acids, into the endoplasmic reticulum lumen occurs in this manner, as does the import of some proteins into mitochondria.
Identifier: GO:0006613
Synonyms: cotranslational membrane targeting; cotranslational protein membrane targeting; cotranslational protein-membrane targeting
Parent terms: is a protein targeting to membrane
Child terms with annotated genes: SRP-dependent cotranslational protein targeting to membrane (174)
Aspect: biological process
Evidence codes: IDA direct assay; IMP mutant phenotype; ISS sequence or structural similarity; TAS traceable author statement

Genes annotated directly (9):
- SEC61A1 (SEC61 translocon subunit alpha 1): involved in, IMP PMID:28782633; IDA PMID:8616892
- SEC62 (SEC62 preprotein translocation factor): involved in, TAS PMID:9020021
- SIL1 (SIL1 nucleotide exchange factor): involved in, ISS
- SRP14 (signal recognition particle 14): involved in, TAS PMID:2557625
- SRP19 (signal recognition particle 19): involved in, TAS PMID:1678319
- SRPRA (SRP receptor subunit alpha): involved in, TAS PMID:2827661
- SSR1 (signal sequence receptor subunit 1): involved in, TAS PMID:8050590
- SSR2 (signal sequence receptor subunit 2): involved in, TAS PMID:7789174
- TRAM1 (translocation associated membrane protein 1): involved in, TAS PMID:1315422; IDA PMID:8616892; IDA PMID:9506517

Further genes annotated to more specific terms (169):
ABR-AS1, APTR, BHLHE40-AS1, COPB2-DT, CSTF3-DT, CTTN-DT, DENND6A-DT, ELF2-DT, FTX, GNPNAT1-DT, GOLGA2P5, HDAC11-AS1, HNF1A-AS1, Homo sapiens (human) HSALNT0003391, Homo sapiens (human) HSALNT0174132, Homo sapiens (human) HSALNT0229752, Homo sapiens (human) HSALNT0276967, Homo sapiens (human) HSALNT0278727, Homo sapiens (human) HSALNT0279325, Homo sapiens (human) HSALNT0279326, Homo sapiens (human) HSALNT0279327, Homo sapiens (human) HSALNT0282329, Homo sapiens (human) HSALNT0302832, Homo sapiens (human) HSALNT0317441, Homo sapiens (human) HSALNT0357127,
Homo sapiens (human) HSALNT0388429, Homo sapiens (human) HSALNT0388430, Homo sapiens (human) HSALNT0405161, Homo sapiens (human) Metazoan signal recognition particle RNA (ENSG00000196274.5), Homo sapiens (human) Metazoan signal recognition particle RNA (ENSG00000203411.3), Homo sapiens (human) Metazoan signal recognition particle RNA (ENSG00000203573.4), Homo sapiens (human) Metazoan signal recognition particle RNA (ENSG00000237611.2), Homo sapiens (human) Metazoan signal recognition particle RNA (ENSG00000268154.2), Homo sapiens (human) Metazoan signal recognition particle RNA (ENSG00000273524.1), Homo sapiens (human) Metazoan signal recognition particle RNA (ENSG00000273725.1), Homo sapiens (human) Metazoan signal recognition particle RNA (ENSG00000273846.1), Homo sapiens (human) Metazoan signal recognition particle RNA (ENSG00000273950.1), Homo sapiens (human) Metazoan signal recognition particle RNA (ENSG00000273975.1), Homo sapiens (human) Metazoan signal recognition particle RNA (ENSG00000273979.1), Homo sapiens (human) Metazoan signal recognition particle RNA (ENSG00000273986.1), Homo sapiens (human) Metazoan signal recognition particle RNA (ENSG00000274079.1), Homo sapiens (human) Metazoan signal recognition particle RNA (ENSG00000274135.1), Homo sapiens (human) Metazoan signal recognition particle RNA (ENSG00000274206.1), Homo sapiens (human) Metazoan signal recognition particle RNA (ENSG00000274357.1), Homo sapiens (human) Metazoan signal recognition particle RNA (ENSG00000274660.1), Homo sapiens (human) Metazoan signal recognition particle RNA (ENSG00000274711.1), Homo sapiens (human) Metazoan signal recognition particle RNA (ENSG00000274883.1, ENSG00000275602.1, ENSG00000277055.1), Homo sapiens (human) Metazoan signal recognition particle RNA (ENSG00000275362.1), Homo sapiens (human) Metazoan signal recognition particle RNA (ENSG00000275587.1, ENSG00000278770.1), Homo sapiens (human) Metazoan signal recognition particle RNA (ENSG00000275680.1),
Homo sapiens (human) Metazoan signal recognition particle RNA (ENSG00000275696.1), Homo sapiens (human) Metazoan signal recognition particle RNA (ENSG00000275788.1), Homo sapiens (human) Metazoan signal recognition particle RNA (ENSG00000275808.1), Homo sapiens (human) Metazoan signal recognition particle RNA (ENSG00000275975.1), Homo sapiens (human) Metazoan signal recognition particle RNA (ENSG00000275978.1), Homo sapiens (human) Metazoan signal recognition particle RNA (ENSG00000276096.1), Homo sapiens (human) Metazoan signal recognition particle RNA (ENSG00000276123.1), Homo sapiens (human) Metazoan signal recognition particle RNA (ENSG00000276213.1), Homo sapiens (human) Metazoan signal recognition particle RNA (ENSG00000276359.1), Homo sapiens (human) Metazoan signal recognition particle RNA (ENSG00000276396.1), Homo sapiens (human) Metazoan signal recognition particle RNA (ENSG00000276493.1), Homo sapiens (human) Metazoan signal recognition particle RNA (ENSG00000276525.1), Homo sapiens (human) Metazoan signal recognition particle RNA (ENSG00000276532.1), Homo sapiens (human) Metazoan signal recognition particle RNA (ENSG00000276645.1), Homo sapiens (human) Metazoan signal recognition particle RNA (ENSG00000276713.1), Homo sapiens (human) Metazoan signal recognition particle RNA (ENSG00000276782.1), Homo sapiens (human) Metazoan signal recognition particle RNA (ENSG00000276988.1), Homo sapiens (human) Metazoan signal recognition particle RNA (ENSG00000277118.1), Homo sapiens (human) Metazoan signal recognition particle RNA (ENSG00000277127.1), Homo sapiens (human) Metazoan signal recognition particle RNA (ENSG00000277141.1), Homo sapiens (human) Metazoan signal recognition particle RNA (ENSG00000277168.1), Homo sapiens (human) Metazoan signal recognition particle RNA (ENSG00000277233.1), Homo sapiens (human) Metazoan signal recognition particle RNA (ENSG00000277250.1), Homo sapiens (human) Metazoan signal recognition particle RNA (ENSG00000277308.1), Homo sapiens (human) Metazoan signal recognition particle RNA (ENSG00000277385.1),
Homo sapiens (human) Metazoan signal recognition particle RNA (ENSG00000277446.1), Homo sapiens (human) Metazoan signal recognition particle RNA (ENSG00000277473.1), Homo sapiens (human) Metazoan signal recognition particle RNA (ENSG00000277605.1), Homo sapiens (human) Metazoan signal recognition particle RNA (ENSG00000277668.1), Homo sapiens (human) Metazoan signal recognition particle RNA (ENSG00000277740.1), Homo sapiens (human) Metazoan signal recognition particle RNA (ENSG00000278100.1), Homo sapiens (human) Metazoan signal recognition particle RNA (ENSG00000278109.1), Homo sapiens (human) Metazoan signal recognition particle RNA (ENSG00000278250.1), Homo sapiens (human) Metazoan signal recognition particle RNA (ENSG00000278459.1), Homo sapiens (human) Metazoan signal recognition particle RNA (ENSG00000278640.1), Homo sapiens (human) Metazoan signal recognition particle RNA (ENSG00000278701.1), Homo sapiens (human) Metazoan signal recognition particle RNA (ENSG00000278702.1), Homo sapiens (human) Metazoan signal recognition particle RNA (ENSG00000278785.1), Homo sapiens (human) Metazoan signal recognition particle RNA (ENSG00000280502.1, ENSG00000281029.1), Homo sapiens (human) Metazoan signal recognition particle RNA (ENSG00000283438.1), Homo sapiens (human) Metazoan signal recognition particle RNA (ENSG00000283636.1), Homo sapiens (human) Metazoan signal recognition particle RNA (multiple genes), Homo sapiens (human) ncRNA, Homo sapiens (human) non-protein coding lnc-ASXL1-1:1, Homo sapiens (human) non-protein coding lnc-CREG1-3:5, Homo sapiens (human) non-protein coding lnc-ELMOD2-2:1, Homo sapiens (human) non-protein coding lnc-FNDC10-1:6, Homo sapiens (human) non-protein coding lnc-KIAA0930-1:7, Homo sapiens (human) non-protein coding lnc-LRR1-1:1, Homo sapiens (human) non-protein coding lnc-NCOA2-1:2,
Homo sapiens (human) non-protein coding lnc-SMTN-2:1, Homo sapiens (human) non-protein coding lnc-STX8-1:10, Homo sapiens (human) non-protein coding lnc-STX8-1:3, Homo sapiens (human) non-protein coding lnc-STX8-1:4, Homo sapiens (human) non-protein coding lnc-STX8-1:7, Homo sapiens (human) non-protein coding lnc-STX8-1:9, Homo sapiens (human) novel transcript, Homo sapiens (human) novel transcript, antisense to ARL15, Homo sapiens (human) novel transcript, antisense to SLC2A11, Homo sapiens long non-coding RNA NONHSAT192703.1, INTS6-AS1, JPX, LHFPL3-AS2, LINC00310, LINC00391, LINC00578, LINC01524, LINC02102, LINC02245, LINC02304, LINC02363, LINC03117, LOC100507443, LOC101928510, LOC105369631,
LOC105371143, LOC105371756, LOC105374041, LOC105374981, LOC105376325, LOC105377489, LOC105378179, LOC105378224, LOC107984704, LOC107984948, LOC107987043, LOC112268239, LOC124901404, LOC124903341, LOC124903629, LOC124903997, LOC124909475, MID1IP1-AS1, MIR217HG, RCAN2-DT, RN7SL1, RN7SL2, RN7SL3, SBF2-AS1, SDHAP2,
SEC24B-AS1, SEC61A2, SEC61B, SEC61G, SEC63, SNAP25-AS1, SNX3-AS1, SRP54, SRP68, SRP72, SRP9, SRPRB, SSR3, TRAM1L1, TRAM2, TRPM7-DT, TSPOAP1-AS1, ZBED5-AS1, ZFAND2B
